Phenotype: small L4 dorsal root ganglion
Species: Mus musculus
Database: Mouse Genome Informatics, Mammalian Phenotype annotations of single-gene genotypes
Description: reduced size of the L4 spinal ganglion
Identifier: MP:0001021
Synonyms: decreased L4 dorsal root ganglion size; reducedL4 dorsal root ganglion size; small L4 dorsal root ganglia; small L4 DRG ganglion
Parent terms: is a abnormal L4 dorsal root ganglion morphology

Genes whose perturbation gives this phenotype (7):
- Zfp106 (zinc finger protein 106): Zfp106<tm1a(KOMP)Wtsi>/Zfp106<tm1a(KOMP)Wtsi> PMID:26604141
- Ntrk2 (neurotrophic tyrosine kinase, receptor, type 2): Ntrk2<tm1Bbd>/Ntrk2<tm1Bbd> PMID:12654337
- Ngfr (nerve growth factor receptor (TNFR superfamily, member 16)): Ngfr<tm1Jae>/Ngfr<tm1Jae> PMID:10188952
- Bdnf (brain derived neurotrophic factor): Bdnf<tm1Jae>/Bdnf<tm1Jae> PMID:12620975; Bdnf<tm1Par>/Bdnf<tm1Par> PMID:9364058
- Gal (galanin and GMAP prepropeptide): Gal<tm1Wyn>/Gal<tm1Wyn> PMID:11016970
- Ntf3 (neurotrophin 3): Ntf3<tm1Par>/Ntf3<tm1Par> PMID:9364058
- Ntf5 (neurotrophin 5): Ntf5<tm1Jae>/Ntf5<tm1Jae> PMID:7746325
